Organism: Homo sapiens
Source: miEAA, GO Annotations indirect mature

microRNAs (333):
hsa-let-7a-2-3p, hsa-let-7a-5p, hsa-let-7b-5p, hsa-let-7c-5p, hsa-let-7d-5p, hsa-let-7e-5p, hsa-let-7f-5p, hsa-let-7g-3p, hsa-let-7g-5p, hsa-let-7i-5p, hsa-miR-1-5p, hsa-miR-100-5p, hsa-miR-103a-3p, hsa-miR-107, hsa-miR-10b-3p, hsa-miR-1202, hsa-miR-122-5p, hsa-miR-1226-3p, hsa-miR-1236-3p, hsa-miR-1253, hsa-miR-125b-1-3p, hsa-miR-125b-2-3p, hsa-miR-125b-5p, hsa-miR-126-3p, hsa-miR-1271-5p,
hsa-miR-1275, hsa-miR-1277-5p, hsa-miR-128-3p, hsa-miR-1285-3p, hsa-miR-1294, hsa-miR-1304-3p, hsa-miR-133a-3p, hsa-miR-133b, hsa-miR-1343-3p, hsa-miR-138-5p, hsa-miR-139-5p, hsa-miR-140-5p, hsa-miR-141-3p, hsa-miR-143-3p, hsa-miR-145-5p, hsa-miR-1468-3p, hsa-miR-150-3p, hsa-miR-152-3p, hsa-miR-155-5p, hsa-miR-15a-5p, hsa-miR-15b-3p, hsa-miR-15b-5p, hsa-miR-16-5p, hsa-miR-181b-5p, hsa-miR-182-5p,
hsa-miR-1827, hsa-miR-183-5p, hsa-miR-185-5p, hsa-miR-1908-5p, hsa-miR-190a-3p, hsa-miR-1910-3p, hsa-miR-192-5p, hsa-miR-194-5p, hsa-miR-195-5p, hsa-miR-196a-5p, hsa-miR-202-3p, hsa-miR-203a-3p, hsa-miR-203b-3p, hsa-miR-206, hsa-miR-21-5p, hsa-miR-214-5p, hsa-miR-215-5p, hsa-miR-217-5p, hsa-miR-218-1-3p, hsa-miR-218-5p, hsa-miR-221-3p, hsa-miR-223-3p, hsa-miR-223-5p, hsa-miR-224-3p, hsa-miR-224-5p,
hsa-miR-2276-3p, hsa-miR-23a-3p, hsa-miR-23b-3p, hsa-miR-2467-3p, hsa-miR-2682-3p, hsa-miR-2682-5p, hsa-miR-26b-5p, hsa-miR-29a-3p, hsa-miR-29b-3p, hsa-miR-302a-3p, hsa-miR-302a-5p, hsa-miR-302b-3p, hsa-miR-302c-3p, hsa-miR-302d-3p, hsa-miR-302e, hsa-miR-3065-5p, hsa-miR-30a-5p, hsa-miR-3116, hsa-miR-3124-3p, hsa-miR-3125, hsa-miR-3148, hsa-miR-3163, hsa-miR-3175, hsa-miR-3176, hsa-miR-3180-5p,
hsa-miR-3187-5p, hsa-miR-3191-5p, hsa-miR-3200-5p, hsa-miR-320a-3p, hsa-miR-329-3p, hsa-miR-335-5p, hsa-miR-33a-3p, hsa-miR-340-5p, hsa-miR-342-3p, hsa-miR-34a-3p, hsa-miR-34a-5p, hsa-miR-34b-5p, hsa-miR-3529-3p, hsa-miR-3609, hsa-miR-3613-3p, hsa-miR-3617-3p, hsa-miR-3617-5p, hsa-miR-362-3p, hsa-miR-363-5p, hsa-miR-3646, hsa-miR-3658, hsa-miR-3662, hsa-miR-3663-5p, hsa-miR-372-3p, hsa-miR-373-3p,
hsa-miR-375-3p, hsa-miR-376a-3p, hsa-miR-376c-3p, hsa-miR-377-3p, hsa-miR-378a-3p, hsa-miR-378a-5p, hsa-miR-383-5p, hsa-miR-3916, hsa-miR-3919, hsa-miR-3922-3p, hsa-miR-3924, hsa-miR-3927-3p, hsa-miR-3935, hsa-miR-3941, hsa-miR-3972, hsa-miR-424-5p, hsa-miR-4260, hsa-miR-4299, hsa-miR-4310, hsa-miR-4317, hsa-miR-4423-3p, hsa-miR-4433a-5p, hsa-miR-4433b-5p, hsa-miR-4456, hsa-miR-4458,
hsa-miR-448, hsa-miR-449c-5p, hsa-miR-4500, hsa-miR-4508, hsa-miR-450a-2-3p, hsa-miR-4511, hsa-miR-4524a-5p, hsa-miR-4524b-5p, hsa-miR-4525, hsa-miR-4535, hsa-miR-4539, hsa-miR-455-3p, hsa-miR-455-5p, hsa-miR-4635, hsa-miR-4639-3p, hsa-miR-4641, hsa-miR-4643, hsa-miR-4655-5p, hsa-miR-466, hsa-miR-4665-5p, hsa-miR-4668-5p, hsa-miR-4670-3p, hsa-miR-4680-5p, hsa-miR-4695-3p, hsa-miR-4701-5p,
hsa-miR-4710, hsa-miR-4723-5p, hsa-miR-4727-5p, hsa-miR-4755-3p, hsa-miR-4757-5p, hsa-miR-4772-3p, hsa-miR-4787-5p, hsa-miR-4789-3p, hsa-miR-4789-5p, hsa-miR-4793-5p, hsa-miR-4800-5p, hsa-miR-484, hsa-miR-486-5p, hsa-miR-487a-3p, hsa-miR-488-5p, hsa-miR-492, hsa-miR-494-3p, hsa-miR-497-5p, hsa-miR-5001-3p, hsa-miR-5003-5p, hsa-miR-5006-5p, hsa-miR-5007-5p, hsa-miR-5010-5p, hsa-miR-5011-5p, hsa-miR-502-5p,
hsa-miR-503-5p, hsa-miR-5090, hsa-miR-511-3p, hsa-miR-5189-5p, hsa-miR-518c-5p, hsa-miR-520a-3p, hsa-miR-520a-5p, hsa-miR-520b-3p, hsa-miR-520c-3p, hsa-miR-520d-3p, hsa-miR-520e-3p, hsa-miR-522-3p, hsa-miR-525-5p, hsa-miR-539-5p, hsa-miR-542-3p, hsa-miR-544a, hsa-miR-548ac, hsa-miR-548ah-5p, hsa-miR-548as-3p, hsa-miR-548at-5p, hsa-miR-548az-5p, hsa-miR-548bb-3p, hsa-miR-548c-3p, hsa-miR-548d-3p, hsa-miR-548h-3p,
hsa-miR-548n, hsa-miR-548q, hsa-miR-548t-5p, hsa-miR-548u, hsa-miR-548z, hsa-miR-551b-5p, hsa-miR-5572, hsa-miR-5580-3p, hsa-miR-5586-3p, hsa-miR-5681a, hsa-miR-5698, hsa-miR-570-3p, hsa-miR-572, hsa-miR-577, hsa-miR-583, hsa-miR-588, hsa-miR-592, hsa-miR-597-5p, hsa-miR-603, hsa-miR-6084, hsa-miR-612, hsa-miR-6124, hsa-miR-6131, hsa-miR-625-5p, hsa-miR-629-3p,
hsa-miR-630, hsa-miR-635, hsa-miR-641, hsa-miR-646, hsa-miR-6499-3p, hsa-miR-6511a-5p, hsa-miR-6516-5p, hsa-miR-659-5p, hsa-miR-661, hsa-miR-663a, hsa-miR-665, hsa-miR-6721-5p, hsa-miR-6727-5p, hsa-miR-6728-3p, hsa-miR-6731-5p, hsa-miR-6736-3p, hsa-miR-6738-3p, hsa-miR-6740-5p, hsa-miR-6742-3p, hsa-miR-6744-3p, hsa-miR-6745, hsa-miR-675-3p, hsa-miR-6751-5p, hsa-miR-6762-3p, hsa-miR-6764-3p,
hsa-miR-6770-5p, hsa-miR-6774-5p, hsa-miR-6775-5p, hsa-miR-6781-3p, hsa-miR-6783-3p, hsa-miR-6787-3p, hsa-miR-6787-5p, hsa-miR-6794-3p, hsa-miR-6803-5p, hsa-miR-6804-5p, hsa-miR-6807-5p, hsa-miR-6808-5p, hsa-miR-6817-3p, hsa-miR-6824-3p, hsa-miR-6831-5p, hsa-miR-6838-5p, hsa-miR-6840-3p, hsa-miR-6852-5p, hsa-miR-6859-5p, hsa-miR-6860, hsa-miR-6861-3p, hsa-miR-6867-5p, hsa-miR-6870-5p, hsa-miR-6872-3p, hsa-miR-6873-3p,
hsa-miR-6878-3p, hsa-miR-6884-3p, hsa-miR-6890-3p, hsa-miR-6893-5p, hsa-miR-7-1-3p, hsa-miR-7-5p, hsa-miR-7108-3p, hsa-miR-7109-5p, hsa-miR-7110-3p, hsa-miR-7111-5p, hsa-miR-7151-5p, hsa-miR-7157-5p, hsa-miR-7158-3p, hsa-miR-7161-3p, hsa-miR-7161-5p, hsa-miR-7855-5p, hsa-miR-7856-5p, hsa-miR-7978, hsa-miR-8060, hsa-miR-8071, hsa-miR-8085, hsa-miR-8485, hsa-miR-877-3p, hsa-miR-885-3p, hsa-miR-885-5p,
hsa-miR-924, hsa-miR-92a-3p, hsa-miR-939-3p, hsa-miR-940, hsa-miR-96-5p, hsa-miR-98-5p, hsa-miR-99a-5p, hsa-miR-99b-5p

microRNA set: insulin binding (GO:0043559)
